GO term: methylenetetrahydrofolate reductase (NADH) activity
Species: Pseudomonas aeruginosa PAO1
Database: Gene Ontology annotations
Description: Catalysis of the reaction: (6S)-5-methyl-5,6,7,8-tetrahydrofolate + NAD+ = (6R)-5,10-methylene-5,6,7,8-tetrahydrofolate + NADH + H+.
Identifier: GO:0106312
Parent terms: is a methylenetetrahydrofolate reductase [NAD(P)H] activity
Aspect: molecular function
Evidence codes: IEA electronic annotation

Genes annotated directly (1):
- metF (5,10-methylenetetrahydrofolate reductase): enables, IEA
